GP1BA
Homo sapiens, miEAA, NPInter mature

microRNAs (2):
- hsa-miR-10a-3p
- hsa-miR-10b-3p
